zinc ion binding
Danio rerio, Gene Ontology annotations

Binding to a zinc ion (Zn).

Identifier: GO:0008270
Synonyms: zinc binding; Zn binding
Parent terms: is a transition metal ion binding
Aspect: molecular function
Evidence codes: IBA biological aspect of ancestor; IDA direct assay; IEA electronic annotation; ISS sequence or structural similarity

Genes annotated directly (9):
- apip (APAF1 interacting protein): enables, ISS; IEA
- bkgd (beta-keto-L-gulonate decarboxylase): enables, ISS; IBA
- hdac10 (histone deacetylase 10): enables, IDA PMID:28516954
- he1.2 (hatching enzyme 1, tandem dupliate 2): enables, IDA PMID:20727360; IEA
- hvcn1 (hydrogen voltage gated channel 1): enables, IDA PMID:28774948
- litaf (lipopolysaccharide induced TNF factor): enables, ISS; IBA
- phf14 (PHD finger protein 14): enables, IDA PMID:34365506
- sirt5 (sirtuin 5): enables, ISS; IEA
- slc39a1 (solute carrier family 39 member 1): enables, IDA PMID:15683366

Genes annotated directly: enables, IEA (579):
aars1, aars2, adamts15a, adamts8a, adat2, adh8b, aebp1a, aebp1b, afg3l1, agbl1, agbl2, agbl4, agbl5, agtpbp1, ankib1a, ankib1b, anpepa, anpepla, anpeplb, aopep, ark2ca, ark2cb, atxn7l3a, atxn7l3b, bmp1b,
bptf, btr01, btr05, btr07, btr09, btr14, btr18, btr22, btr23, btr24, btr25, btr26, btr29, btr30, btr33, c6ast3, ca10a, ca10b, ca12, ca14, ca15b, ca2, ca4a, ca4b, ca4c,
ca6, ca8, ca9, cahz, car15, cdaa, cdadc1, churc1, ciz1a, ciz1b, cnbpa, cnbpb, coq4, cpa2, cpa6, cpb1, cpb2, cpda, cpdb, cpo, cpxm1a, cpxm1b, cpxm2, cpz, crebbpa,
crebbpb, cryz, cxxc4, cxxc5a, cxxc5b, dbf4b, ddx41, dmd, dnajc21, dnmt1, dnpep, drp2, dtna, dtnba, dtnbb, dtx2, dtx4b, dytn, ears2, ehmt1a, ehmt1b, ehmt2, enpep, ep300a, ep300b,
erap1a, erap1b, esr1, esr2a, esr2b, esrra, esrrb, esrrd, esrrga, esrrgb, fbxl19, fbxo11b, fbxo40.2, fbxo5, ftr01, ftr02, ftr03, ftr05, ftr06, ftr07, ftr11, ftr12, ftr13, ftr14, ftr14l,
ftr15, ftr16, ftr20, ftr21, ftr22, ftr23, ftr24, ftr26, ftr27, ftr29, ftr30, ftr31, ftr33, ftr34, ftr35, ftr36, ftr37, ftr38, ftr41, ftr42, ftr43, ftr46, ftr50, ftr51, ftr55,
ftr56, ftr57, ftr58, ftr61, ftr63, ftr64, ftr65, ftr66, ftr67, ftr69, ftr70, ftr72, ftr73, ftr76, ftr78, ftr79, ftr80, ftr81, ftr84, ftr87, ftr88, ftr91, ftr93, ftr94, ftr95,
galt, gata1b, gata2a, gata2b, gata3, hce2l1, hce2l2, he1.1, herc2, hivep1, hivep3b, hltf, hnf4a, hnf4g, huwe1, ighmbp2, im:6906574, kcmf1, kdm1b, kdm2aa, kdm2ab, kdm2ba, kdm2bb, kmt2a, kmt2ba,
kmt2bb, l3mbtl1a, l3mbtl1b, l3mbtl3, l3mbtl4, lhx1a, lhx3, lhx4, lhx5, lig3, lin28aa, lin28ab, lin28b, lmcd1, lnpep, LOC558876, ltn1, map3k1, marchf1, marchf11, marchf2, marchf4a, marchf4b, marchf4bl, marchf5l,
marchf6, marchf7, marchf8, marchf9, matr3l1.2, mbd1a, mbd1b, mbtd1, megf11, mep1ba, mep1bb, mib1, mid1, mid2, mis18a, mmp11a, mmp11b, mmp13a.1, mmp13a.2, mmp13b, mmp15a, mmp15b, mmp16a, mmp16b, mmp17a,
mmp17b, mmp19, mmp20a, mmp20b, mmp21, mmp23ba, mmp24, mmp25a, mmp25b, mmp28, morc3a, msrb1a, msrb1b, msrb3, myt1a, myt1b, myt1lb, nanos1, nanos2, nanos3, napepld, neil3, nfx1, nfxl1, npepps,
npsn, nr1d1, nr1d2a, nr1d4a, nr1h3, nr1h5, nr1i2, nr2c2, nr2e3, nr2f1a, nr2f1b, nr2f2, nr2f5, nr2f6b, nr4a1, nr4a3, nr5a2, nr6a1a, nr6a1b, oip5, otud7a, otud7b, parp2, pdzrn3a, pex12,
pex2, pglyrp6, phc1, phc2a, phc2b, phc3a, pias1a, pias1b, pias2, pias4a, pias4b, pole, polr2i, polr2k, pparaa, pparda, prickle1b, prickle2a, prickle2b, prickle3, prkcaa, prkcab, prkcbb, prkcbp1l, prkcg,
pter, rabgef1, rabggta, rabif, raraa, rarab, rarga, rargb, rbbp6, rbm14b, rbm20, rbm4.1, rchy1, recql4, rnf14, rnf144aa, rnf144ab, rnf144b, rnf145a, rnf145b, rnf146, rnf151, rnf19a, rnf19b, rnf207b,
rnf217, rnf24, rnf31, rnf41, rnf41l, rnpepl1, roraa, rorab, rorc, rorcb, rxraa, rxrab, rxrba, rxrbb, rxrga, rxrgb, scaper, sec23b, sec24b, sec24c, setdb1a, setdb1b, setdb2, sf1, si:ch211-141o9.10,
si:ch211-173d10.4, si:ch211-175l6.1, si:ch211-175l6.2, si:ch211-198k9.6, si:ch211-201o1.1, si:ch211-216p19.6, si:ch211-244b2.3, si:ch211-247l8.10, si:ch211-266o15.1, si:ch211-271b14.1, si:ch211-278j3.3, si:ch211-284e13.9, si:ch211-51h9.7, si:ch73-106l15.2, si:ch73-106l15.3, si:ch73-144l3.1, si:dkey-181m9.8, si:dkey-183c6.9, si:dkey-23f9.11, si:dkey-23f9.12, si:dkey-23f9.8, si:dkey-23f9.9, si:dkey-24l11.2, si:dkey-27d5.13, si:dkey-27d5.4,
si:dkey-27d5.5, si:dkey-29p10.4, si:dkey-37m8.11, si:dkey-46i9.6, si:dkey-51a16.9, si:rp71-45g20.10, si:rp71-45g20.11, siah2l, snrpc, sord, spg7, srek1ip1, srsf7b, st18, supt4h1, suv39h1a, suv39h1b, tada2a, tada2b, tcea2, tcea3, tes, tet1, tet2, tet3,
thraa, thrab, thrb, tiparp, tll1, tnfaip3, top3a, traf1, traf2a, traf2b, traf5, traf6, trhde.1, trhde.2, trim13, trim16, trim23, trim25l, trim2b, trim33, trim33l, trim35-10, trim35-13, trim35-14, trim35-19,
trim35-20, trim35-21, trim35-22, trim35-23, trim35-24, trim35-25, trim35-3, trim35-30, trim35-31, trim35-33, trim35-34, trim35-36, trim35-4, trim35-40, trim35-44, trim35-45, trim35-9, trim36, trim37, trim3a, trim3b, trim40, trim44, trim45, trim46a,
trim46b, trim54, trim59, trim62.1, trim65, trim66, trim67, trim69, trim71, trim9, trip4, ttf2, tut1, tut4, tut7, ubr1, ubr2, ubr3, ubr4, ubr5, upf1, usp13, usp20, usp22, usp3,
usp44, usp45, usp49, usp5, utrn, vat1, vdra, vdrb, wbp4, wu:fc02b11, xaf1, ypel1, ypel2a, ypel2b, ypel5, zbbx, zc3hc1, zcchc10, zcchc14, zcchc17, zcchc2, zcchc7, zcrb1, zdbf2, zfand4,
zfand5a, zfand6, zfhx3a, zfhx3b, zfhx4, zfr, zfr2, zgc:103559, zgc:103586, zgc:113265, zgc:152774, zgc:171482, zgc:173581, zgc:174353, zgc:174355, zgc:174357, zgc:92594, zmat3, zmat4a, zmat5, zmiz1a, zmiz1b, zmiz2, zmp:0000000524, zmp:0000000662,
zmym2, zmym4.1, zmym4.2, zmynd11, zmynd8, znf276, znf318, znf346, znf385a, znf385b, znf385c, znf385d, znf512, znf512b, znf593, znf622, znf638, znf830, znfl1b, znfl1g, znfx1, znhit1, znhit2, znhit6, zranb3,
zswim7, zswim8, zzef1, zzz3

Genes annotated directly: enables, IEA; ISS (7):
- arih1 (ariadne ubiquitin-conjugating enzyme E2 binding protein homolog 1 (Drosophila))
- arih1l (ariadne homolog, ubiquitin-conjugating enzyme E2 binding protein, 1 like)
- parp1 (poly (ADP-ribose) polymerase 1)
- sec23a (Sec23 homolog A, coat complex II component)
- siah1 (siah E3 ubiquitin protein ligase 1)
- usp16 (ubiquitin specific peptidase 16)
- usp33 (ubiquitin specific peptidase 33)

Genes annotated directly: enables, IBA (11):
litafd tmem163b chordc1b tmem163a qpctla zng1a si:ch211-202h22.9 si:dkeyp-75b4.8 qpctlb si:ch211-202h22.8 qpct

Genes annotated directly: enables, ISS (22):
- ada (adenosine deaminase)
- ada2a (adenosine deaminase 2a)
- asah2 (N-acylsphingosine amidohydrolase 2)
- cdo1 (cysteine dioxygenase, type I)
- d2hgdh (D-2-hydroxyglutarate dehydrogenase)
- egr1 (early growth response 1)
- glra1 (glycine receptor, alpha 1)
- hif1an (hypoxia inducible factor 1 subunit alpha inhibitor)
- lactb2 (lactamase, beta 2)
- lancl1 (LanC antibiotic synthetase component C-like 1 (bacterial))
- phf2 (PHD finger protein 2)
- primpol (primase and polymerase (DNA-directed))
- rag1 (recombination activating 1)
- rag2 (recombination activating gene 2)
- rgn (regucalcin)
- rnf8 (ring finger protein 8, E3 ubiquitin protein ligase)
- samhd1a (SAM domain and HD domain 1a)
- sap30l (sap30-like)
- tab2 (TGF-beta activated kinase 1 (MAP3K7) binding protein 2)
- thap11 (THAP domain containing 11)
- uhrf1 (ubiquitin-like with PHD and ring finger domains 1)
- znf711 (ZFX family zinc finger ZNF711)

Genes annotated directly: enables, IEA; IBA (4):
adh5l sec24a sec24d si:dkey-9k7.3
